Organism: Mus musculus
Source: Rat Genome Database disease ontology annotations
Evidence codes: IAGP association of genotype and phenotype; ISO sequence orthology

Genes annotated directly (1):
- Sh3bp2 (SH3-domain binding protein 2): IAGP from MouseDO; ISO from OMIM; ISO from ClinVar PMID:11381256; 1 more

Disease: cherubism 1
A cherubism that has material basis in heterozygous mutation in the SH3BP2 gene on chromosome 4p16.3.
Identifier: DOID:1856
Synonyms: CRBM; SH3BP2-RELATED DISORDER
Parent terms: is a autosomal dominant disease; is a cherubism
